Organism: Macaca mulatta
Source: Gene Ontology annotations
Aspect: biological process
Evidence codes: IEA electronic annotation

Genes annotated directly (1):
- NRIP1 (nuclear receptor interacting protein 1): involved in, IEA

GO term: ovarian follicle rupture
Disruption of theca cell layer releasing follicular fluid and/or the oocyte.
Identifier: GO:0001543
Parent terms: is a ovulation cycle process; part of ovulation from ovarian follicle
